# Sternum

Organism: Homo sapiens
Source: Enrichr library Jensen TISSUES
Set type: genes or proteins expressed in a tissue or cell type
Resource: http://tissues.jensenlab.org/

Genes (12):
ASRGL1, BMP5, CRP, FOXH1, HOXB9, IHH, NKX2-6, NOTCH1, PKM, PTH, RIPPLY2, TEF
